Gene set: wing disc development (GO:0035220)
Species: Drosophila melanogaster
Database: FlyEnrichr library GO Biological Process GeneRIF Predicted zscore
Set type: genes predicted for the term from their co-expression with genes already linked to it

Genes (45):
- 18w (18 wheeler)
- Act5C (Actin 5C)
- bowl (brother of odd with entrails limited)
- Cbp80 (cap binding protein 80)
- Cep135 (Centrosomal protein 135kDa)
- Chro (Chromator)
- ci (cubitus interruptus)
- CtBP (C-terminal Binding Protein)
- Dlish (Dachs ligand with SH3s)
- dlp (dally-like)
- ds (dachsous)
- ec (echinus)
- ed (echinoid)
- Egfr (Epidermal growth factor receptor)
- egg (eggless)
- en (engrailed)
- exd (extradenticle)
- Fas3 (Fasciclin 3)
- fj (four-jointed)
- ft (fat)
- fz (frizzled)
- fz2 (frizzled 2)
- Gli (Gliotactin)
- ihog (interference hedgehog)
- Inx2 (Innexin 2)
- Inx3 (Innexin 3)
- l(2)gl (lethal (2) giant larvae)
- Lac (Lachesin)
- mth (methuselah)
- N (Notch)
- Nrx-IV (Neurexin IV)
- pon (partner of numb)
- pzg (putzig)
- robo2 (roundabout 2)
- rump (rumpelstiltskin)
- Ser (Serrate)
- shg (shotgun)
- sinu (sinuous)
- tkv (thickveins)
- Tollo (tollo)
- trn (tartan)
- Uba2 (Ubiquitin-like activating enzyme 2)
- wg (wingless)
- wls (wntless)
- Wnt5 (Wnt oncogene analog 5)
